Set: REACTOME_DENGUE_VIRUS_ACTIVATES_MODULATES_INNATE_AND_ADAPTIVE_IMMUNE_RESPONSES
Species: Homo sapiens
Database: MSigDB 2026.2.Hs, Reactome pathways
Description: Dengue virus activates/modulates innate and adaptive immune responses
Exact source: R-HSA-9920588

Members (32):
- APOA1 (apolipoprotein A1)
- C1QA (complement C1q A chain)
- C1S (complement C1s)
- C4A (complement C4A (Chido/Rodgers blood group))
- C4B (complement C4B (Chido/Rodgers blood group))
- C4BPA (complement component 4 binding protein alpha)
- C4BPB (complement component 4 binding protein beta)
- C4B_2 (complement component 4B (Chido/Rodgers blood group), copy 2)
- CDC73 (cell division cycle 73)
- CGAS (cyclic GMP-AMP synthase)
- CLEC5A (C-type lectin domain containing 5A)
- CLU (clusterin)
- CTR9 (CTR9 component of Paf1/RNA polymerase II complex)
- DDX3X (DEAD-box helicase 3 X-linked)
- EXOC1 (exocyst complex component 1)
- HSP90AA1 (heat shock protein 90 alpha family class A member 1)
- HSP90AB1 (heat shock protein 90 alpha family class B member 1)
- IFIH1 (interferon induced with helicase C domain 1)
- IKBKE (inhibitor of nuclear factor kappa B kinase subunit epsilon)
- LEO1 (LEO1 component of Paf1/RNA polymerase II complex)
- MAVS (mitochondrial antiviral signaling protein)
- MBL2 (mannose binding lectin 2)
- PAF1 (PAF1 component of Paf1/RNA polymerase II complex)
- PML (PML nuclear body scaffold)
- RBM10 (RNA binding motif protein 10)
- RTF1 (RTF1 homolog, Paf1/RNA polymerase II complex component)
- SKIC8 (SKI8 subunit of superkiller complex)
- STAT2 (signal transducer and activator of transcription 2)
- STING1 (stimulator of interferon response cGAMP interactor 1)
- TRIM25 (tripartite motif containing 25)
- UBR4 (ubiquitin protein ligase E3 component n-recognin 4)
- VTN (vitronectin)
